Organism: Homo sapiens
Source: miEAA, NPInter mature

microRNAs (112):
hsa-miR-103b, hsa-miR-1182, hsa-miR-1205, hsa-miR-1224-3p, hsa-miR-1225-3p, hsa-miR-1256, hsa-miR-125a-3p, hsa-miR-125b-1-3p, hsa-miR-1260a, hsa-miR-1260b, hsa-miR-1288-3p, hsa-miR-130a-3p, hsa-miR-130b-3p, hsa-miR-1324, hsa-miR-139-3p, hsa-miR-146a-3p, hsa-miR-146b-3p, hsa-miR-148b-3p, hsa-miR-149-3p, hsa-miR-15a-3p, hsa-miR-15b-3p, hsa-miR-1827, hsa-miR-185-3p, hsa-miR-1908-5p, hsa-miR-1909-3p,
hsa-miR-1912-3p, hsa-miR-1914-3p, hsa-miR-1915-3p, hsa-miR-1972, hsa-miR-19b-1-5p, hsa-miR-200b-3p, hsa-miR-200c-3p, hsa-miR-2114-3p, hsa-miR-212-5p, hsa-miR-214-3p, hsa-miR-216a-3p, hsa-miR-221-3p, hsa-miR-2355-5p, hsa-miR-23a-3p, hsa-miR-23b-3p, hsa-miR-24-2-5p, hsa-miR-25-3p, hsa-miR-27a-3p, hsa-miR-296-3p, hsa-miR-298, hsa-miR-301a-3p, hsa-miR-301b-3p, hsa-miR-3064-5p, hsa-miR-3065-3p, hsa-miR-30b-3p,
hsa-miR-3127-5p, hsa-miR-3150a-3p, hsa-miR-3151-5p, hsa-miR-3153, hsa-miR-3155a, hsa-miR-3158-3p, hsa-miR-3166, hsa-miR-3179, hsa-miR-3192-5p, hsa-miR-3199, hsa-miR-32-3p, hsa-miR-3202, hsa-miR-324-3p, hsa-miR-331-3p, hsa-miR-338-3p, hsa-miR-339-3p, hsa-miR-34a-3p, hsa-miR-34b-3p, hsa-miR-363-3p, hsa-miR-3666, hsa-miR-367-3p, hsa-miR-380-3p, hsa-miR-382-5p, hsa-miR-423-5p, hsa-miR-4254,
hsa-miR-4259, hsa-miR-429, hsa-miR-4295, hsa-miR-4298, hsa-miR-4299, hsa-miR-4306, hsa-miR-4308, hsa-miR-431-5p, hsa-miR-4318, hsa-miR-4319, hsa-miR-4324, hsa-miR-4458, hsa-miR-454-3p, hsa-miR-486-3p, hsa-miR-488-3p, hsa-miR-504-5p, hsa-miR-510-5p, hsa-miR-532-3p, hsa-miR-563, hsa-miR-575, hsa-miR-593-3p, hsa-miR-609, hsa-miR-612, hsa-miR-637, hsa-miR-644a,
hsa-miR-6504-5p, hsa-miR-661, hsa-miR-663a, hsa-miR-744-3p, hsa-miR-761, hsa-miR-762, hsa-miR-874-3p, hsa-miR-922, hsa-miR-92a-1-5p, hsa-miR-92a-2-5p, hsa-miR-92b-3p, hsa-miR-940

microRNA set: CDK16
